Set: BL2317 (CDK5RAP2)
Species: Homo sapiens
Database: Harmonizome dataset NURSA Protein Complexes
Set type: protein complex
Association: protein-protein complex associations by identification of protein in complex recovered using IP-MS
Measurement: protein complex by immuno-precipitation followed by mass spectrometry

Genes (43):
ACTG2 CABIN1 CALD1 CD69 CDK5RAP2 DCD DLAT DLST DSG1 EXOSC10 EXOSC4 FKBP15 HK2 HSP90AA1 HSP90AB1 HSPA1B HSPA2 HSPA5 HSPA6 HSPA8 KDM1A LPP MAD1L1 MYH14 NES
NT5DC2 PRKAR2A RIPK3 RPL10A RPL8 SARNP SYT16 TGM6 TNRC6A TOP2A TOP2B TUBA3E TUBB TUBB2A UBN1 UBQLN1 WRNIP1 ZNF133
